# positive regulation of intrinsic apoptotic signaling pathway by p53 class mediator (GO:1902255)

Organism: Homo sapiens
Source: miEAA, GO Annotations mature

microRNAs (1):
hsa-miR-186-5p
